Organism: Homo sapiens
Source: Harmonizome dataset GO Biological Process Annotations 2023
Set type: biological process
Association: gene-biological process associations from curated gene annotations
Measurement: association by literature curation

Genes (44):
PABPN1L CPEB3 GIGYF2 TRIM71 TARDBP TUT7 DCPS ZFP36L2 YTHDF2 DHX36 ZFP36 RIDA TUT4 FXR2 PLEKHN1 YTHDF1 RC3H2 YTHDF3 RBM24 ROCK1 AGO2 DND1 METTL16 METTL3 RC3H1
MEX3D MOV10 DIS3L2 FTO UPF1 PUM1 CNOT1 AGO4 CELF1 ZC3H12A METTL14 PDE12 ZFP36L1 KHSRP AGO3 AGO1 ZC3H12D FXR1 ROCK2

Gene set: mRNA destabilization
Any process that decreases the stability of an mRNA molecule, making it more vulnerable to degradative processes. Messenger RNA is the intermediate molecule between DNA and protein. It includes UTR and coding sequences. It does not contain introns. (Gene Ontology, GO_0061157)
Link: http://amigo.geneontology.org/amigo/term/GO_0061157
